Set: Complement receptor deficiency
Species: Homo sapiens
Database: Enrichr library Rare Diseases AutoRIF Gene Lists
Set type: genes associated with a disease
Resource: https://amp.pharm.mssm.edu/geneshot/

Genes (111):
- C1QBP (complement C1q binding protein)
- IL18 (interleukin 18)
- KY (kyphoscoliosis peptidase)
- CYBB (cytochrome b-245 beta chain)
- CD34 (CD34 molecule)
- CX3CR1 (C-X3-C motif chemokine receptor 1)
- CA2 (carbonic anhydrase 2)
- C3 (complement C3)
- CD46 (CD46 molecule)
- PTPN6 (protein tyrosine phosphatase non-receptor type 6)
- CSF3R (colony stimulating factor 3 receptor)
- MYD88 (MYD88 innate immune signal transduction adaptor)
- C5 (complement C5)
- CFH (complement factor H)
- CXCR2 (C-X-C motif chemokine receptor 2)
- CD36 (CD36 molecule (CD36 blood group))
- CXCR4 (C-X-C motif chemokine receptor 4)
- CD86 (CD86 molecule)
- CD44 (CD44 molecule (IN blood group))
- CD19 (CD19 molecule)
- APC (APC regulator of Wnt signaling pathway)
- EGF (epidermal growth factor)
- TNFRSF1A (TNF receptor superfamily member 1A)
- TG (thyroglobulin)
- C1R (complement C1r)
- ARHGEF1 (Rho guanine nucleotide exchange factor 1)
- APOE (apolipoprotein E)
- CR2 (complement C3d receptor 2)
- C9 (complement C9)
- CD55 (CD55 molecule (Cromer blood group))
- MIP (major intrinsic protein of lens fiber)
- C4A (complement C4A (Chido/Rodgers blood group))
- SYK (spleen associated tyrosine kinase)
- FH (fumarate hydratase)
- STAT3 (signal transducer and activator of transcription 3)
- CD1D (CD1d molecule)
- CBL (Cbl proto-oncogene)
- MPO (myeloperoxidase)
- AIF1 (allograft inflammatory factor 1)
- CCL5 (C-C motif chemokine ligand 5)
- C1S (complement C1s)
- GFAP (glial fibrillary acidic protein)
- CD4 (CD4 molecule)
- CCR7 (C-C motif chemokine receptor 7)
- ANG (angiogenin)
- CD14 (CD14 molecule)
- ICAM1 (intercellular adhesion molecule 1)
- GAL (galanin and GMAP prepropeptide)
- CD68 (CD68 molecule)
- IL21R (interleukin 21 receptor)
- CCL4 (C-C motif chemokine ligand 4)
- CCL2 (C-C motif chemokine ligand 2)
- CD5 (CD5 molecule)
- ACE (angiotensin I converting enzyme)
- CXCL1 (C-X-C motif chemokine ligand 1)
- MBL2 (mannose binding lectin 2)
- LYN (LYN proto-oncogene, Src family tyrosine kinase)
- C4B (complement C4B (Chido/Rodgers blood group))
- BCR (BCR activator of RhoGEF and GTPase)
- ITGB2 (integrin subunit beta 2)
- ITGAM (integrin subunit alpha M)
- CD22 (CD22 molecule)
- KIT (KIT proto-oncogene, receptor tyrosine kinase)
- CA1 (carbonic anhydrase 1)
- MMP9 (matrix metallopeptidase 9)
- CD80 (CD80 molecule)
- STAT1 (signal transducer and activator of transcription 1)
- CR1 (complement C3b/C4b receptor 1 (Knops blood group))
- FCGR2B (Fc gamma receptor IIb)
- CD40 (CD40 molecule)
- CA3 (carbonic anhydrase 3)
- CXCL12 (C-X-C motif chemokine ligand 12)
- C6 (complement C6)
- CD81 (CD81 molecule)
- TLR3 (toll like receptor 3)
- CCR2 (C-C motif chemokine receptor 2)
- CCR5 (C-C motif chemokine receptor 5)
- LDLR (low density lipoprotein receptor)
- CASP8 (caspase 8)
- CD2 (CD2 molecule)
- SRC (SRC proto-oncogene, non-receptor tyrosine kinase)
- TGFB1 (transforming growth factor beta 1)
- IL17C (interleukin 17C)
- IL10 (interleukin 10)
- RPE (ribulose-5-phosphate-3-epimerase)
- CD28 (CD28 molecule)
- GPI (glucose-6-phosphate isomerase)
- RHO (rhodopsin)
- SERPING1 (serpin family G member 1)
- TLR9 (toll like receptor 9)
- APCS (amyloid P component, serum)
- TLR2 (toll like receptor 2)
- MOG (myelin oligodendrocyte glycoprotein)
- FOXP3 (forkhead box P3)
- FLT3 (fms related receptor tyrosine kinase 3)
- CASP1 (caspase 1)
- C5AR1 (complement C5a receptor 1)
- CXCL2 (C-X-C motif chemokine ligand 2)
- CASP3 (caspase 3)
- CRP (C-reactive protein)
- C2 (complement C2)
- RAG2 (recombination activating 2)
- TNF (tumor necrosis factor)
- C1QA (complement C1q A chain)
- FAS (Fas cell surface death receptor)
- LAD1 (ladinin 1)
- C7 (complement C7)
- TLR4 (toll like receptor 4)
- VDR (vitamin D receptor)
- CD59 (CD59 molecule (CD59 blood group))
- NOS2 (nitric oxide synthase 2)
